Gene set: Human adenovirus 2
Species: Homo sapiens
Database: Enrichr library VirusMINT
Set type: human proteins that interact, or are predicted to interact, with a virus or viral protein
Resource: http://mint.bio.uniroma2.it/download.html

Genes (16):
BAK1, BNIP2, BNIP3, BNIP3L, CDK1, DAXX, HDAC1, LMNA, MAD2L2, NFIA, PRKDC, RAN, RB1, SRCAP, TBP, TP53
